sensitive to terbinafine (part 2 of 2)
Schizosaccharomyces pombe, PomBase single-locus phenotype annotations

A phenotype observed in the vegetative growth phase of the life cycle in which cells show increased sensitivity to terbinafine. Cells stop growing (and may die) at a concentration of terbinafine that allows wild type cells to grow.

Identifier: FYPO:0002328
Synonyms: hypersensitive to terbinafine; sensitive to terbinafine during vegetative growth
Parent terms: is a increased sensitivity to chemical during vegetative growth

Genes whose perturbation gives this phenotype, continued:
- pex14: pex14delta (deletion, cell growth assay) PMID:37787768
- pex19: pex19delta (deletion, cell growth assay) PMID:37787768
- pfd4: pfd4delta (deletion, cell growth assay) PMID:37787768
- pfl3 (DIPSY family glycoprotein): pfl3delta (deletion, cell growth assay) PMID:22252817
- pfl8: pfl8delta (deletion, cell growth assay) PMID:22252817; pfl8delta (deletion, cell growth assay) PMID:37787768
- pho2: pho2delta (deletion, cell growth assay) PMID:22252817
- pho841: pho841delta (deletion, cell growth assay) PMID:37787768
- pka1: pka1delta (deletion, cell growth assay) PMID:22252817
- pli1: pli1delta (deletion, cell growth assay) PMID:22252817
- pmc1: pmc1delta (deletion, cell growth assay) PMID:37787768
- pmp3: pmp3delta (deletion, cell growth assay) PMID:37787768
- png2 (chromatin modification family protein Png2): png2delta (deletion, cell growth assay) PMID:37787768
- pof15: pof15delta (deletion, cell growth assay) PMID:37787768
- pof4: pof4delta (deletion, cell growth assay) PMID:37787768
- pom1: pom1delta (deletion, cell growth assay) PMID:37787768
- pos5: pos5delta (deletion, cell growth assay) PMID:37787768
- ppa1: ppa1delta (deletion, cell growth assay) PMID:37787768
- ppb1: ppb1deltaC (unknown, Overexpression, cell growth assay) PMID:26628015
- pph3: pph3delta (deletion, cell growth assay) PMID:37787768
- ppk18: ppk18delta (deletion, cell growth assay) PMID:37787768
- ppk26: pan302delta (deletion, cell growth assay) PMID:37787768
- ppk32: ppk32delta (deletion, cell growth assay) PMID:37787768
- ppk33: ppk33delta (deletion, cell growth assay) PMID:22252817
- ppr3: ppr3delta (deletion, cell growth assay) PMID:37787768
- pro2: pro2delta (deletion, cell growth assay) PMID:37787768
- prw1: prw1delta (deletion, cell growth assay) PMID:37787768
- psg2: psg2delta (deletion, cell growth assay) PMID:37787768
- psl1: psl1delta (deletion, cell growth assay) PMID:37787768
- psu2: psu2delta (deletion, cell growth assay) PMID:37787768
- ptc1 (serine/threonine protein phosphatase PP2C catalytic subunit Ptc1): ptc1delta (deletion, cell growth assay) PMID:37787768
- ptc2: ptc2delta (deletion, cell growth assay) PMID:37787768
- ptl2: ptl2delta (deletion, cell growth assay) PMID:22252817
- pub1 (HECT-type ubiquitin-protein ligase E3 Pub1): pub1delta (deletion, cell growth assay) PMID:22252817; pub1delta (deletion, cell growth assay) PMID:37787768
- puf1: puf1delta (deletion, cell growth assay) PMID:37787768
- puf2: puf2delta (deletion, cell growth assay) PMID:22252817
- pus2: pus2delta (deletion, cell growth assay) PMID:37787768
- pus7: pus7delta (deletion, cell growth assay) PMID:37787768
- pvg2: pvg2delta (deletion, cell growth assay) PMID:37787768
- qcr8: qcr8delta (deletion, cell growth assay) PMID:37787768
- rad17: rad17delta (deletion, cell growth assay) PMID:37787768
- rad24 (14-3-3 protein Rad24): rad24delta (deletion, cell growth assay) PMID:37787768
- rad31: rad31delta (deletion, cell growth assay) PMID:37787768
- rad51: rad51delta (deletion, cell growth assay) PMID:22252817
- rad54: rad54delta (deletion, cell growth assay) PMID:22252817
- raf1: raf1delta (deletion, cell growth assay) PMID:37787768
- rav1: rav1delta (deletion, cell growth assay) PMID:37787768
- rbk1: rbk1delta (deletion, cell growth assay) PMID:37787768
- rbm10: rbm10delta (deletion, cell growth assay) PMID:37787768
- rbm8 (RNA-binding protein): rbm8delta (deletion, cell growth assay) PMID:37787768
- rcd1: rcd1delta (deletion, cell growth assay) PMID:37787768
- rcf2: rcf2delta (deletion, cell growth assay) PMID:37787768
- rcn1: rcn1delta (deletion, cell growth assay) PMID:37787768
- reg1: reg1delta (deletion, cell growth assay) PMID:37787768
- rep2: rep2delta (deletion, cell growth assay) PMID:22252817
- res2: res2delta (deletion, cell growth assay) PMID:37787768
- rex2: rex2delta (deletion, cell growth assay) PMID:37787768
- rga4 (Rho-type GTPase-activating protein Rga4): rga4delta (deletion, cell growth assay) PMID:37787768
- rga7: rga7delta (deletion, cell growth assay) PMID:37787768
- rgp1 (protein sat1): rgp1delta (deletion, cell growth assay) PMID:37787768
- rhn1: rhn1delta (deletion, cell growth assay) PMID:37787768
- rho2: rho2delta (deletion, cell growth assay) PMID:22252817
- rhp41: rhp41delta (deletion, cell growth assay) PMID:37787768
- ric1: ric1delta (deletion, cell growth assay) PMID:37787768
- rkr1: rkr1delta (deletion, cell growth assay) PMID:22252817
- rlc1: rlc1delta (deletion, cell growth assay) PMID:37787768
- rmn1: rmn1delta (deletion, cell growth assay) PMID:37787768
- rmr1: rmr1delta (deletion, cell growth assay) PMID:37787768
- rnf10: rnf10delta (deletion, cell growth assay) PMID:37787768
- rnf13: rnf13delta (deletion, cell growth assay) PMID:37787768
- rng8: rng8delta (deletion, cell growth assay) PMID:37787768
- rnh203: rnh203delta (deletion, cell growth assay) PMID:37787768
- rox3: rox3delta (deletion, cell growth assay) PMID:37787768
- rpa34: rpa34delta (deletion, cell growth assay) PMID:37787768
- rpb9: rpb9delta (deletion, cell growth assay) PMID:37787768
- rpl1101: rpl1101delta (deletion, cell growth assay) PMID:22252817; rpl1101delta (deletion, cell growth assay) PMID:37787768
- rpl1202: rpl1202delta (deletion, cell growth assay) PMID:37787768; rpl1202delta (deletion, cell growth assay) PMID:33223513
- rpl15: rpl15delta (deletion, cell growth assay) PMID:37787768
- rpl1601: rpl1601delta (deletion, cell growth assay) PMID:37787768
- rpl1702: rpl1702delta (deletion, cell growth assay) PMID:37787768
- rpl1801 (60S ribosomal protein L18): rpl1801delta (deletion, cell growth assay) PMID:37787768
- rpl2001: rpl2001delta (deletion, cell growth assay) PMID:22252817; rpl2001delta (deletion, cell growth assay) PMID:37787768
- rpl3202: rpl3202delta (deletion, cell growth assay) PMID:22252817
- rpl3602: rpl3602delta (deletion, cell growth assay) PMID:37787768
- rpl3801: rpl3801delta (deletion, cell growth assay) PMID:37787768
- rpl502: rpl502delta (deletion, cell growth assay) PMID:33223513
- rpm1: rpm1delta (deletion, cell growth assay) PMID:37787768
- rpn1302: rpn1302delta (deletion, cell growth assay) PMID:37787768
- rpp101: rpp101delta (deletion, cell growth assay) PMID:37787768
- rps001: rps001delta (deletion, cell growth assay) PMID:37787768
- rps1202: rps1202delta (deletion, cell growth assay) PMID:37787768
- rqh1: rqh1delta (deletion, cell growth assay) PMID:37787768
- rrp16: rrp16delta (deletion, cell growth assay) PMID:37787768
- rrp17: rrp17delta (deletion, cell growth assay) PMID:37787768
- rsa1: rsa1delta (deletion, cell growth assay) PMID:22252817; rsa1delta (deletion, cell growth assay) PMID:37787768
- rsm1: rsm1delta (deletion, cell growth assay) PMID:37787768
- ryh1: ryh1delta (deletion, cell growth assay) PMID:37787768
- saf5: saf5delta (deletion, cell growth assay) PMID:37787768
- sal3: sal3delta (deletion, cell growth assay) PMID:37787768
- sap18: sap18delta (deletion, cell growth assay) PMID:22252817
- scp1: scp1delta (deletion, cell growth assay) PMID:37787768
- scs2: scs2delta (deletion, cell growth assay) PMID:37787768
- sdc1: sdc1delta (deletion, cell growth assay) PMID:37787768
- sdh1: sdh1delta (deletion, cell growth assay) PMID:22252817
- sdh3: sdh3delta (deletion, cell growth assay) PMID:37787768
- sdh8: sdh8delta (deletion, cell growth assay) PMID:37787768
- sec63: sec63delta (deletion, cell growth assay) PMID:37787768
- sec65: sec65delta (deletion, cell growth assay) PMID:37787768
- sec67: sec67delta (deletion, cell growth assay) PMID:37787768
- sei1: sei1delta (deletion, cell growth assay) PMID:37787768
- sep1: sep1delta (deletion, cell growth assay) PMID:37787768
- set3: set3delta (deletion, cell growth assay) PMID:37787768
- sft1: sft1delta (deletion, cell growth assay) PMID:22252817
- sft2: sft2delta (deletion, cell growth assay) PMID:22252817
- sgp1: sgp1delta (deletion, cell growth assay) PMID:37787768
- shg1: shg1delta (deletion, cell growth assay) PMID:37787768
- shm1: shm1delta (deletion, cell growth assay) PMID:37787768
- sif2: sif2delta (deletion, cell growth assay) PMID:37787768
- sif3: sif3delta (deletion, cell growth assay) PMID:37787768
- sip1: sip1delta (deletion, cell growth assay) PMID:22252817; sip1delta (deletion, cell growth assay) PMID:37787768
- sir1: sir1delta (deletion, cell growth assay) PMID:37787768
- siw14: siw14delta (deletion, cell growth assay) PMID:37787768
- slr1: slr1delta (deletion, cell growth assay) PMID:37787768
- smd3: smd3delta (deletion, cell growth assay) PMID:37787768
- snf5 (SWI/SNF complex subunit Snf5): snf5delta (deletion, cell growth assay) PMID:37787768
- snf59: snf59delta (deletion, cell growth assay) PMID:37787768
- sno1: sno1delta (deletion, cell growth assay) PMID:37787768
- snz1: snz1delta (deletion, cell growth assay) PMID:37787768
- spc2: spc2delta (deletion, cell growth assay) PMID:37787768
- spf1: spf1delta (deletion, cell growth assay) PMID:37787768
- spn6: spn6delta (deletion, cell growth assay) PMID:37787768
- spo5: spo5delta (deletion, cell growth assay) PMID:37787768
- spo9 (ER farnesyl pyrophosphate synthetase Erg20): spo9delta (deletion, cell growth assay) PMID:22252817; spo9delta (deletion, cell growth assay) PMID:37787768; spo9delta (deletion, cell growth assay) PMID:23145048
- SPOM_SPAC1039.04: SPAC1039.04delta (deletion, cell growth assay) PMID:37787768
- SPOM_SPAC1039.08: soa1delta (deletion, cell growth assay) PMID:37787768
- SPOM_SPAC11D3.02C: SPAC11D3.02cdelta (deletion, cell growth assay) PMID:37787768
- SPOM_SPAC1327.01C: SPAC1327.01cdelta (deletion, cell growth assay) PMID:37787768
- SPOM_SPAC13C5.04: SPAC13C5.04delta (deletion, cell growth assay) PMID:37787768
- SPOM_SPAC14C4.04 (uncharacterized protein): SPAC14C4.04delta (deletion, cell growth assay) PMID:37787768
- SPOM_SPAC17H9.06C: SPAC17H9.06cdelta (deletion, cell growth assay) PMID:37787768
- SPOM_SPAC1805.14: SPAC1805.14delta (deletion, cell growth assay) PMID:22252817
- SPOM_SPAC18B11.09C: SPAC18B11.09cdelta (deletion, cell growth assay) PMID:37787768
- SPOM_SPAC1B3.01C: SPAC1B3.01cdelta (deletion, cell growth assay) PMID:37787768
- SPOM_SPAC1F12.10C: SPAC1F12.10cdelta (deletion, cell growth assay) PMID:37787768
- SPOM_SPAC22F8.03C: SPAC22F8.03cdelta (deletion, cell growth assay) PMID:22252817
- SPOM_SPAC23A1.14C: SPAC23A1.14cdelta (deletion, cell growth assay) PMID:37787768
- SPOM_SPAC23C4.09C: SPAC23C4.09cdelta (deletion, cell growth assay) PMID:37787768
- SPOM_SPAC23H3.04: SPAC23H3.04delta (deletion, cell growth assay) PMID:37787768
- SPOM_SPAC29B12.13: SPAC29B12.13delta (deletion, cell growth assay) PMID:37787768
- SPOM_SPAC29E6.09: SPAC29E6.09delta (deletion, cell growth assay) PMID:37787768
- SPOM_SPAC30D11.14C: SPAC30D11.14cdelta (deletion, cell growth assay) PMID:37787768
- SPOM_SPAC343.21: SPAC343.21delta (deletion, cell growth assay) PMID:37787768
- SPOM_SPAC3F10.12C: SPAC3F10.12cdelta (deletion, cell growth assay) PMID:37787768
- SPOM_SPAC3H1.06C: SPAC3H1.06cdelta (deletion, cell growth assay) PMID:37787768
- SPOM_SPAC4G8.08: mrs4delta (deletion, cell growth assay) PMID:22252817; mrs4delta (deletion, cell growth assay) PMID:37787768
- SPOM_SPAC4G9.19: SPAC4G9.19delta (deletion, cell growth assay) PMID:37787768
- SPOM_SPAC56E4.07: SPAC56E4.07delta (deletion, cell growth assay) PMID:22252817
- SPOM_SPAC57A10.08C: SPAC57A10.08cdelta (deletion, cell growth assay) PMID:22252817
- SPOM_SPAC607.07C: SPAC607.07cdelta (deletion, cell growth assay) PMID:37787768
- SPOM_SPAC630.04C: SPAC630.04cdelta (deletion, cell growth assay) PMID:37787768
- SPOM_SPAC683.03: SPAC683.03delta (deletion, cell growth assay) PMID:37787768
- SPOM_SPAC750.08C: SPAC750.08cdelta (deletion, cell growth assay) PMID:37787768
- SPOM_SPAC7D4.13C: SPAC7D4.13cdelta (deletion, cell growth assay) PMID:37787768
- SPOM_SPAC823.09C: SPAC823.09cdelta (deletion, cell growth assay) PMID:37787768
- SPOM_SPAC824.09C: age1delta (deletion, cell growth assay) PMID:37787768
- SPOM_SPAC8E11.05C: laa2delta (deletion, cell growth assay) PMID:37787768
- SPOM_SPAC922.04: SPAC922.04delta (deletion, cell growth assay) PMID:37787768
- SPOM_SPAC926.02 (uncharacterized protein): SPAC926.02delta (deletion, cell growth assay) PMID:37787768
- SPOM_SPBC1198.03C: SPBC1198.03cdelta (deletion, cell growth assay) PMID:37787768
- SPOM_SPBC1271.07C: SPBC1271.07cdelta (deletion, cell growth assay) PMID:37787768
- SPOM_SPBC14F5.10C: SPBC14F5.10cdelta (deletion, cell growth assay) PMID:22252817
- SPOM_SPBC1604.12: SPBC1604.12delta (deletion, cell growth assay) PMID:37787768
- SPOM_SPBC16H5.12C: SPBC16H5.12cdelta (deletion, cell growth assay) PMID:37787768
- SPOM_SPBC1703.13C: mir1delta (deletion, cell growth assay) PMID:37787768
- SPOM_SPBC1773.13: SPBC1773.13delta (deletion, cell growth assay) PMID:37787768
- SPOM_SPBC1921.04C: SPBC1921.04cdelta (deletion, cell growth assay) PMID:37787768
- SPOM_SPBC19C7.11: SPBC19C7.11delta (deletion, cell growth assay) PMID:37787768
- SPOM_SPBC1A4.04: SPBC1A4.04delta (deletion, cell growth assay) PMID:37787768
- SPOM_SPBC25B2.10: cru1delta (deletion, cell growth assay) PMID:37787768
- SPOM_SPBC2A9.14: SPBC2A9.14delta (deletion, cell growth assay) PMID:37787768
- SPOM_SPBC365.16: SPBC365.16delta (deletion, cell growth assay) PMID:37787768
- SPOM_SPBC4.06: SPBC4.06delta (deletion, cell growth assay) PMID:37787768
- SPOM_SPBC56F2.05C: SPBC56F2.05cdelta (deletion, cell growth assay) PMID:37787768
- SPOM_SPBC887.02: SPBC887.02delta (deletion, cell growth assay) PMID:37787768
- SPOM_SPBP23A10.11C: SPBP23A10.11cdelta (deletion, cell growth assay) PMID:37787768
- SPOM_SPBPB10D8.01: SPBPB10D8.01delta (deletion, cell growth assay) PMID:37787768
- SPOM_SPCC1020.07: SPCC1020.07delta (deletion, cell growth assay) PMID:22252817
- SPOM_SPCC126.12: SPCC126.12delta (deletion, cell growth assay) PMID:37787768
- SPOM_SPCC1393.12: SPCC1393.12delta (deletion, cell growth assay) PMID:37787768
- SPOM_SPCC1494.08C: SPCC1494.08cdelta (deletion, cell growth assay) PMID:37787768
- SPOM_SPCC1739.01: SPCC1739.01delta (deletion, cell growth assay) PMID:22252817
- SPOM_SPCC1739.08C: SPCC1739.08cdelta (deletion, cell growth assay) PMID:37787768
- SPOM_SPCC18.10: SPCC18.10delta (deletion, cell growth assay) PMID:37787768
- SPOM_SPCC1919.04: SPCC1919.04delta (deletion, cell growth assay) PMID:37787768
- SPOM_SPCC297.05: SPCC297.05delta (deletion, cell growth assay) PMID:22252817
- SPOM_SPCC306.07C: SPCC306.07cdelta (deletion, cell growth assay) PMID:37787768
- SPOM_SPCC4F11.03C: SPCC4F11.03cdelta (deletion, cell growth assay) PMID:37787768
- SPOM_SPCC553.12C: SPCC553.12cdelta (deletion, cell growth assay) PMID:37787768
- SPOM_SPCC576.02: SPCC576.02delta (deletion, cell growth assay) PMID:37787768
- SPOM_SPCC594.02C: SPCC594.02cdelta (deletion, cell growth assay) PMID:37787768
- SPOM_SPCC622.01C: SPCC622.01cdelta (deletion, cell growth assay) PMID:37787768
- SPOM_SPCC622.14: SPCC622.14delta (deletion, cell growth assay) PMID:22252817
- SPOM_SPCC63.06: wdr89delta (deletion, cell growth assay) PMID:37787768
- SPOM_SPCC663.18: SPCC663.18delta (deletion, cell growth assay) PMID:37787768
- SPOM_SPCC794.03 (thiamine transporter): SPCC794.03delta (deletion, cell growth assay) PMID:22252817
- SPOM_SPCP20C8.01C: SPCP20C8.01cdelta (deletion, cell growth assay) PMID:37787768
- spt20: spt20delta (deletion, cell growth assay) PMID:33223513
- spt7: spt7delta (deletion, cell growth assay) PMID:33223513
- spt8: spt8delta (deletion, cell growth assay) PMID:22252817
- srb11: srb11delta (deletion, cell growth assay) PMID:37787768
- sro1: sro1delta (deletion, cell growth assay) PMID:37787768
- srp1: srp1delta (deletion, cell growth assay) PMID:37787768
- srs2: srs2delta (deletion, cell growth assay) PMID:37787768
- srw1: srw1delta (deletion, cell growth assay) PMID:37787768
- sst6: sst6delta (deletion, cell growth assay) PMID:37787768
- stc1: stc1delta (deletion, cell growth assay) PMID:37787768
- ste24: ste24delta (deletion, cell growth assay) PMID:37787768
- sti1: sti1delta (deletion, cell growth assay) PMID:37787768
- str3: str3delta (deletion, cell growth assay) PMID:37787768
- sur2: sur2delta (deletion, cell growth assay) PMID:37787768
- svf1: svf1delta (deletion, cell growth assay) PMID:37787768
- swd22: swd22delta (deletion, cell growth assay) PMID:37787768
- sxa1: sxa1delta (deletion, cell growth assay) PMID:37787768
- syj1 (inositol-1,4,5-trisphosphate 5-phosphatase 1): syj1delta (deletion, cell growth assay) PMID:37787768
- syo2: syo2delta (deletion, cell growth assay) PMID:37787768
- tah18: tah18delta (deletion, cell growth assay) PMID:37787768
- tdh1: tdh1delta (deletion, cell growth assay) PMID:37787768
- tea1: tea1delta (deletion, cell growth assay) PMID:37787768
- tea2 (kinesin family plus-end directed microtubule motor Tea2): tea2delta (deletion, cell growth assay) PMID:37787768
- tea3: tea3delta (deletion, cell growth assay) PMID:37787768
- ted1: ted1delta (deletion, cell growth assay) PMID:37787768
- tfx1: tfx1delta (deletion, cell growth assay) PMID:22252817; tfx1delta (deletion, cell growth assay) PMID:37787768
- the13 (acyl-CoA thioesterase): the13delta (deletion, cell growth assay) PMID:22252817
- tho5: tho5delta (deletion, cell growth assay) PMID:37787768
- tif452: tif452delta (deletion, cell growth assay) PMID:33223513
- tim15: zim17delta (deletion, cell growth assay) PMID:37787768
- tip1: tip1delta (deletion, cell growth assay) PMID:37787768
- tit1: tit1delta (deletion, cell growth assay) PMID:37787768
- tlg2: tlg2delta (deletion, cell growth assay) PMID:37787768
- tos4: tos4delta (deletion, cell growth assay) PMID:37787768
- tra1: tra1delta (deletion, cell growth assay) PMID:37787768
- trm140: trm140delta (deletion, cell growth assay) PMID:37787768
- trm61: trm61delta (deletion, cell growth assay) PMID:22252817
- trs8501: trs8501delta (deletion, cell growth assay) PMID:37787768
- trt1: trt1delta (deletion, cell growth assay) PMID:22252817
- tsp0: tsp0delta (deletion, cell growth assay) PMID:22252817
- tts1: tts1delta (deletion, cell growth assay) PMID:37787768
- tup11: tup11delta (deletion, cell growth assay) PMID:37787768
- txl1: txl1delta (deletion, cell growth assay) PMID:37787768
- tyw1: tyw1delta (deletion, cell growth assay) PMID:37787768
- ubi4: ubi4delta (deletion, cell growth assay) PMID:37787768
- ubp4: ubp4delta (deletion, cell growth assay) PMID:37787768
- ubp8 (SAGA complex ubiquitin Ubp8): ubp8delta (deletion, cell growth assay) PMID:22252817
- ubx2: ubx2delta (deletion, cell growth assay) PMID:37787768
- uge1: uge1delta (deletion, cell growth assay) PMID:22252817
- ugp1: ugp1delta (deletion, cell growth assay) PMID:22252817; ugp1delta (deletion, cell growth assay) PMID:37787768
- ura5: ura5delta (deletion, cell growth assay) PMID:37787768
- uri1: uri1delta (deletion, cell growth assay) PMID:37787768
- vas2 (AP-1 complex subunit sigma): vas2delta (deletion, cell growth assay) PMID:37787768
- vps1: vps1delta (deletion, cell growth assay) PMID:22252817
- vps11: vps11delta (deletion, cell growth assay) PMID:37787768
- vps1301: vps1301delta (deletion, cell growth assay) PMID:37787768
- vps20 (ESCRT-III subunit protein VPS20): vps20delta (deletion, cell growth assay) PMID:37787768; vps20delta (deletion, cell growth assay) PMID:29856841
- vps25: vps25delta (deletion, cell growth assay) PMID:29856841
- vps26: vps26delta (deletion, cell growth assay) PMID:37787768
- vps29: vps29delta (deletion, cell growth assay) PMID:37787768
- vps32: vps32delta (deletion, cell growth assay) PMID:22252817; vps32delta (deletion, cell growth assay) PMID:29856841
- vps36: vps36delta (deletion, cell growth assay) PMID:29856841
- vps4: vps4delta (deletion, cell growth assay) PMID:37787768
- vps45: vps45delta (deletion, cell growth assay) PMID:22252817; vps45delta (deletion, cell growth assay) PMID:37787768
- vps901: vps901delta (deletion, cell growth assay) PMID:37787768
- wbp4: wbp4delta (deletion, cell growth assay) PMID:37787768
- wdr44: wdr44delta (deletion, cell growth assay) PMID:37787768
- wis1: wis1delta (deletion, cell growth assay) PMID:37787768
- wsp1: wsp1delta (deletion, cell growth assay) PMID:37787768
- wtf10: wtf10delta (deletion, cell growth assay) PMID:37787768
- wwm2: wwm2delta (deletion, cell growth assay) PMID:37787768
- wwm3: wwm3delta (deletion, cell growth assay) PMID:22252817; wwm3delta (deletion, cell growth assay) PMID:37787768
- yip3: yip3delta (deletion, cell growth assay) PMID:37787768
- yox1: yox1delta (deletion, cell growth assay) PMID:22252817; yox1delta (deletion, cell growth assay) PMID:37787768
- ypa1: ypa1delta (deletion, cell growth assay) PMID:22252817
- ypt71: ypt71delta (deletion, cell growth assay) PMID:37787768
- zhf1: zhf1delta (deletion, cell growth assay) PMID:22252817
- zip2: zip2delta (deletion, cell growth assay) PMID:37787768
- zrg17: zrg17delta (deletion, cell growth assay) PMID:37787768
- zrt1 (high-affinity Zn(2+) transporter Zrt1): zrt1delta (deletion, cell growth assay) PMID:37787768
